# body wall muscle

Organism: Homo sapiens
Source: Harmonizome dataset TISSUES Text-mining Tissue Protein Expression Evidence Scores
Set type: tissue
Association: protein-tissue associations from automated text-mining of biomedical literature
Measurement: association by text-mining

A worm's body wall has two kinds of muscles that it uses to crawl. Circular muscles surround the worm's body and can make the body shrink or spread out. Longitudinal muscles run the length of the body and can shorten or lengthen the worm. Setae (bristles) prevent the worm from slipping. (BRENDA Tissue and Enzyme Source Ontology, BTO_0001863)

Genes (157):
CFL2, TPM1, MYOD1, OBSCN, TTN, MYF5, PHF12, MCEE, PRPF40B, PPP1R12B, PAX3, MSGN1, TBX6, FBXO3, TAGLN3, HSBP1, MYRF, TANC2, NPS, PARVA, CALHM1, UNC45B, MYL1, HCCAT5, DMD,
GSTK1, UBN1, TRIP6, MNX1, ATP5IF1, C1QTNF12, FBXW2, MTUS1, WDR1, LPP, KIRREL3, POMT2, ETFDH, CHRNA4, GYS2, FERMT2, VIL1, BRWD1, EML1, GAPDHS, ATL1, TMPRSS15, LEMD3, LBX1, KCNC1,
MYOG, DPYS, MYF6, GYS1, MLC1, AMPD3, UNC13B, DPYSL3, CS, COL4A2, FKBP2, IDH2, MACF1, ACTN1, ST13, LGALS4, AMPD2, GRB2, ZC3H12D, MYH2, NID1, CD47, PAX1, PF4, TWIST2,
MAPK7, MYL3, SPAST, ELL, SPSB1, SLC25A19, MMP10, MYH7, SHH, AMPD1, SETD2, LAMB2, HNF4A, SIL1, STOM, SCTR, COL4A1, PDS5B, PGAM2, SOX5, DAG1, TP53INP1, ZYX, MYO6, ANK3,
MECOM, NAGA, IFNG, PGAM1, KLF10, BPGM, GAPDH, HSP90AA1, EMD, FAT1, PPP6C, BMP3, PPP5C, PPP3CC, PPP2CB, GSN, MVP, MYH6, PPEF1, PTGDR, PPP1CB, LHX3, BMP1, RYR1, PPP3CB,
FMN1, PPP1CC, WNT2, DNM1, PPP3CA, PROK2, MYLK, BANF1, NOTCH1, MCRIP2, PTCH1, ATXN3, PPP4C, PRODH, MCF2, PPP1CA, VCP, CST7, PKN1, PPP2CA, CAV2, MEFV, INS, HTR2C, PHB1,
LAX1, PITX2, FSCN1, CAV3, STIM1, LBR, TFF1
